Relations of Homo sapiens GCNT2 in MSigDB transcription factor motif sets, through Pathway Commons

GCNT2 has its expression controlled by CEBPA; EBF2; ETS2; FOXA1; FOXF2; FOXO1; HOXA9; LEF1; MEIS1; MYB; NF1; PRRX2; TP53.